Sapovirus Hu/GI/Sapporo/MT-2010/1982 VP1
Homo sapiens, Enrichr library Virus-Host PPI P-HIPSTer 2020

Set type: human proteins that interact, or are predicted to interact, with a virus or viral protein
Resource: http://phipster.org/

Genes (41):
- CDK2 (cyclin dependent kinase 2)
- HSPA8 (heat shock protein family A (Hsp70) member 8)
- TERF2 (telomeric repeat binding factor 2)
- YWHAE (tyrosine 3-monooxygenase/tryptophan 5-monooxygenase activation protein epsilon)
- EP300 (EP300 lysine acetyltransferase)
- STAT1 (signal transducer and activator of transcription 1)
- YWHAZ (tyrosine 3-monooxygenase/tryptophan 5-monooxygenase activation protein zeta)
- FN1 (fibronectin 1)
- GSK3B (glycogen synthase kinase 3 beta)
- RBL2 (RB transcriptional corepressor like 2)
- GRB2 (growth factor receptor bound protein 2)
- SRC (SRC proto-oncogene, non-receptor tyrosine kinase)
- UBC (ubiquitin C)
- YWHAG (tyrosine 3-monooxygenase/tryptophan 5-monooxygenase activation protein gamma)
- RB1 (RB transcriptional corepressor 1)
- HSP90AA1 (heat shock protein 90 alpha family class A member 1)
- YWHAB (tyrosine 3-monooxygenase/tryptophan 5-monooxygenase activation protein beta)
- SMAD3 (SMAD family member 3)
- CTNNB1 (catenin beta 1)
- CFTR (CF transmembrane conductance regulator)
- APP (amyloid beta precursor protein)
- VCAM1 (vascular cell adhesion molecule 1)
- TK1 (thymidine kinase 1)
- GAPDH (glyceraldehyde-3-phosphate dehydrogenase)
- BRCA1 (BRCA1 DNA repair associated)
- YWHAH (tyrosine 3-monooxygenase/tryptophan 5-monooxygenase activation protein eta)
- MDM2 (MDM2 proto-oncogene)
- VCP (valosin containing protein)
- TRIB3 (tribbles pseudokinase 3)
- TERF1 (telomeric repeat binding factor 1)
- MSN (moesin)
- ESR1 (estrogen receptor 1)
- TP53 (tumor protein p53)
- STAT3 (signal transducer and activator of transcription 3)
- HSPA5 (heat shock protein family A (Hsp70) member 5)
- CSNK2A1 (casein kinase 2 alpha 1)
- ARRB2 (arrestin beta 2)
- RBL1 (RB transcriptional corepressor like 1)
- YWHAQ (tyrosine 3-monooxygenase/tryptophan 5-monooxygenase activation protein theta)
- PRKAA1 (protein kinase AMP-activated catalytic subunit alpha 1)
- NPM1 (nucleophosmin 1)
